GO term: Rad51C-XRCC3 complex
Species: Canis lupus familiaris
Database: Gene Ontology annotations
Description: A DNA recombinase mediator complex that contains the Rad51 paralogs RAD51C and XRCC3, or orthologs thereof.
Identifier: GO:0033065
Synonyms: CX3 complex; Rad55-Rad57 complex
Parent terms: is a DNA recombinase mediator complex; is a nuclear protein-containing complex
Aspect: cellular component
Evidence codes: IBA biological aspect of ancestor; IEA electronic annotation

Genes annotated directly (2):
- XRCC3 (X-ray repair cross complementing 3): part of, IBA; IEA
- RAD51C (RAD51 paralog C): part of, IBA; IEA
